cyclin binding
Sus scrofa, Gene Ontology annotations

Binding to cyclins, proteins whose levels in a cell varies markedly during the cell cycle, rising steadily until mitosis, then falling abruptly to zero. As cyclins reach a threshold level, they are thought to drive cells into G2 phase and thus to mitosis.

Identifier: GO:0030332
Parent terms: is a protein binding
Aspect: molecular function
Evidence codes: IBA biological aspect of ancestor; IEA electronic annotation

Genes annotated directly (4):
- KLHDC9 (kelch domain containing 9): enables, IBA; IEA
- CDK15 (cyclin dependent kinase 15): enables, IBA
- UBE3D (ubiquitin protein ligase E3D): enables, IBA; IEA
- INCA1 (inhibitor of CDK, cyclin A1 interacting protein 1): enables, IBA; IEA

Genes annotated directly: enables, IEA (20):
- CDK1 (cyclin dependent kinase 1)
- CDK12 (cyclin dependent kinase 12)
- CDK13 (cyclin dependent kinase 13)
- CDK2 (cyclin dependent kinase 2)
- CDK4 (cyclin dependent kinase 4)
- CDK6 (cyclin dependent kinase 6)
- CDKN1A (cyclin dependent kinase inhibitor 1A)
- CDKN1B (cyclin dependent kinase inhibitor 1B)
- CRABP2 (cellular retinoic acid binding protein 2)
- CUL3 (cullin 3)
- FBXO31 (F-box protein 31)
- FBXW7 (F-box and WD repeat domain containing 7)
- GPS2 (G protein pathway suppressor 2)
- HDAC3 (histone deacetylase 3)
- INSM1 (INSM transcriptional repressor 1)
- MDFIC (MyoD family inhibitor domain containing)
- POLN (DNA polymerase nu)
- RACK1 (receptor for activated C kinase 1)
- USP2 (ubiquitin specific peptidase 2)
- XRCC6 (X-ray repair cross complementing 6)
